# autophagosome

Organism: Gallus gallus
Source: Gene Ontology annotations
Aspect: cellular component
Evidence codes: IBA biological aspect of ancestor; IEA electronic annotation

A double-membrane-bounded compartment that engulfs endogenous cellular material as well as invading microorganisms to target them to the lytic vacuole/lysosome for degradation as part of macroautophagy.

Genes annotated directly (6):
- ATG7 (autophagy related 7): is active in, IEA
- NBR1 (NBR1, autophagy cargo receptor): colocalizes with, IEA | is active in, IBA | located in, IEA
- RAB3GAP2 (RAB3 GTPase activating non-catalytic protein subunit 2): is active in, IBA
- TRIM32 (tripartite motif containing 32): is active in, IEA
- ULK2 (unc-51 like autophagy activating kinase 2): is active in, IBA
- ULK3 (unc-51 like kinase 3): is active in, IBA

Genes annotated directly: located in, IEA (32):
- NRBF2 (nuclear receptor binding factor 2)
- MAP1LC3B (microtubule associated protein 1 light chain 3 beta)
- FTH1 (ferritin heavy chain 1)
- MAPK15 (mitogen-activated protein kinase 15)
- SQSTM1 (sequestosome 1)
- BECN1 (beclin 1)
- ZFYVE1 (zinc finger FYVE-type containing 1)
- MAP1LC3C (microtubule associated protein 1 light chain 3 gamma)
- RAB12 (RAB12, member RAS oncogene family)
- GABARAPL1 (GABA type A receptor associated protein like 1)
- TBC1D5 (TBC1 domain family member 5)
- VPS33A (VPS33A core subunit of CORVET and HOPS)
- GABARAPL2 (GABA type A receptor associated protein like 2)
- OPTN (optineurin)
- UBQLN4 (ubiquilin 4)
- VTI1A (vesicle transport through interaction with t-SNAREs 1A)
- UBQLN1 (ubiquilin 1)
- MAP1LC3A (microtubule associated protein 1 light chain 3 alpha)
- PIP4K2C (phosphatidylinositol-5-phosphate 4-kinase type 2 gamma)
- ATG4B (autophagy related 4B cysteine peptidase)
- OSBPL7 (oxysterol binding protein like 7)
- PIK3R4 (phosphoinositide-3-kinase regulatory subunit 4)
- HTT (huntingtin)
- WIPI2 (WD repeat domain, phosphoinositide interacting 2)
- STX17 (syntaxin 17)
- ATP13A2 (ATPase 13A2)
- RAB24 (RAB24, member RAS oncogene family)
- AUP1 (AUP1 lipid droplet regulating VLDL assembly factor)
- WDFY3 (WD repeat and FYVE domain containing 3)
- TMEM230 (transmembrane protein 230)
- PIP4K2A (phosphatidylinositol-5-phosphate 4-kinase type 2 alpha)
- VPS11 (VPS11 core subunit of CORVET and HOPS complexes)

Genes annotated directly: is active in, IBA | located in, IEA (12):
- ATG14 (autophagy related 14)
- ATG9A (autophagy related 9A)
- C9orf72 (C9orf72-SMCR8 complex subunit homolog)
- FYCO1 (FYVE and coiled-coil domain autophagy adaptor 1)
- LOC107055991 (autophagy-related protein 9A-like)
- RAB23 (RAB23, member RAS oncogene family)
- RUFY4 (RUN and FYVE domain containing 4)
- TBC1D14 (TBC1 domain family member 14)
- TMEM173 (transmembrane protein 173)
- TP53INP1 (tumor protein p53 inducible nuclear protein 1)
- TP53INP2 (tumor protein p53 inducible nuclear protein 2)
- ULK1 (unc-51 like autophagy activating kinase 1)

Further genes annotated to more specific terms (24):
- CHMP2B (charged multivesicular body protein 2B)
- RAB30 (RAB30, member RAS oncogene family)
- LRRK2 (leucine rich repeat kinase 2)
- SNAP29 (synaptosome associated protein 29)
- WDR81 (WD repeat domain 81)
- RUBCNL (rubicon like autophagy enhancer)
- LAMP2 (lysosomal associated membrane protein 2)
- ATP6AP2 (ATPase H+ transporting accessory protein 2)
- JMY (junction mediating and regulatory protein, p53 cofactor)
- YKT6 (YKT6 v-SNARE homolog (S. cerevisiae))
- CHMP4C (charged multivesicular body protein 4C)
- CHMP3 (charged multivesicular body protein 3)
- UVRAG (UV radiation resistance associated)
- CHMP7 (charged multivesicular body protein 7)
- TEX264 (testis expressed 264)
- RB1CC1 (RB1 inducible coiled-coil 1)
- CHMP1B (charged multivesicular body protein 1B)
- CHMP5 (charged multivesicular body protein 5)
- ENTPD4 (ectonucleoside triphosphate diphosphohydrolase 4)
- LAMP1 (lysosomal associated membrane protein 1)
- TECPR1 (tectonin beta-propeller repeat containing 1)
- PRKD1 (protein kinase D1)
- CHMP2A (charged multivesicular body protein 2A)
- CALCOCO2 (calcium binding and coiled-coil domain 2)

Identifier: GO:0005776
Synonyms: autophagic vacuole
Parent terms: is a vacuole
Child terms with annotated genes: autophagosome membrane (34); amphisome (9)
